methionyl-tRNA aminoacylation
Candidozyma auris, Gene Ontology annotations

The process of coupling methionine to methionyl-tRNA, catalyzed by methionyl-tRNA synthetase. The methionyl-tRNA synthetase is a class-I synthetase. The activated amino acid is transferred to the 2'-OH group of a methionine-accetping tRNA. The 2'-O-aminoacyl-tRNA will ultimately migrate to the 3' position via transesterification.

Identifier: GO:0006431
Parent terms: is a tRNA aminoacylation for protein translation
Aspect: biological process
Evidence codes: IEA electronic annotation

Genes annotated directly (2):
- CJI97_004359: acts upstream of or within, IEA
- CJI97_004463: acts upstream of or within, IEA
